Organism: Mus musculus
Source: miEAA, miRWalk Pathways mature

microRNAs (31):
- mmu-miR-124-3p
- mmu-miR-15a-5p
- mmu-miR-298-5p
- mmu-miR-149-5p
- mmu-miR-362-5p
- mmu-miR-142a-3p
- mmu-miR-34a-5p
- mmu-miR-758-3p
- mmu-miR-324-3p
- mmu-miR-30e-5p
- mmu-miR-26a-5p
- mmu-miR-181a-5p
- mmu-mir-483
- mmu-miR-24-3p
- mmu-miR-136-5p
- mmu-let-7b-5p
- mmu-miR-425-5p
- mmu-miR-34c-5p
- mmu-miR-223-3p
- mmu-miR-340-5p
- mmu-miR-17-5p
- mmu-miR-125b-5p
- mmu-miR-7b-5p
- mmu-miR-19b-3p
- mmu-miR-9-5p
- mmu-miR-34b-5p
- mmu-miR-29b-3p
- mmu-miR-351-5p
- mmu-miR-190a-5p
- mmu-miR-1a-3p
- mmu-miR-301b-3p

microRNA set: mmu05414 Dilated cardiomyopathy
